Set: mitochondrial electron transport, NADH to ubiquinone (GO:0006120)
Species: Caenorhabditis elegans
Database: WormEnrichr library GO Biological Process GeneRIF Predicted zscore
Set type: genes predicted for the term from their co-expression with genes already linked to it

Genes (200):
mrps-6, ndua-12, Y71G10AR.4, dlat-2, mak-1, alh-12, R144.12, fbxl-1, tag-151, ZK809.8, nog-1, aat-5, C16A3.6, R119.3, mrps-30, ndnf-1, mrps-18C, F23B12.4, lpr-2, mrpl-22, C25G4.2, Y116A8C.27, F26A3.1, sra-24, mrpl-23,
ncr-1, npr-5, F55A12.2, K07F5.15, C29F7.2, K02D10.1, acl-7, sek-1, nstp-4, unk-1, T23D8.3, nhr-120, F26A3.4, faxc-2, C16C10.8, srh-248, T12B3.3, ipgm-1, nol-53, acer-1, adss-1, nobh-1, ras-2, srh-252, ifb-2,
slc-36.2, rps-16, C03B1.13, pkg-2, sir-2.2, mrpl-21, mrps-11, F59E12.16, F46G10.2, drh-2, mtp-18, inx-16, cox-15, C31E10.1, znf-593, F46F11.1, F32B5.6, phat-6, ztf-17, ads-1, tpra-1, nhr-90, ipla-7, xdh-1, rpl-27,
ampd-1, F59E12.6, mlc-2, lias-1, adah-1, tald-1, prdx-3, F46B6.12, Y40C5A.4, B0511.6, rpl-15, nhr-126, Y15E3A.4, byn-1, mrpl-4, mrpl-41, mtrf-1L, rplp-1, dhs-24, ace-2, B0252.3, mrps-33, nhr-42, rskn-2, nhr-102,
srd-10, mef-2, timm-23, cpz-2, nmad-1, F54D5.7, mrpl-50, mrps-27, srlf-32, R05D3.6, nhr-45, nhr-96, C49A9.6, abcf-3, smg-1, B0546.3, gop-3, dap-3, snf-3, glrx-5, nhr-103, Y60A3A.17, F52C9.3, pinn-4, C54D10.3,
slc-25A37, rps-14, mdt-15, rpl-19, haf-9, slc-5A12, sma-10, T09A5.5, C05D11.1, dohh-1, ZC262.5, cyc-2.1, cytb-5.2, metl-18, F28C6.8, alh-13, lars-1, hlh-11, nhr-18, pmt-1, T25B9.12, moma-1, C25H3.7, F35E8.10, F15D4.4,
gcst-1, iars-1, cps-6, fbxa-6, aat-2, coq-2, K05F6.10, C32F10.4, lpd-7, F45F2.9, metl-13, mrpl-38, abcf-2, T19D12.2, ngp-1, spig-11, cka-1, nfs-1, F09E5.3, tut-1, puf-12, C16A3.5, exos-9, math-3, F25H2.12,
icln-1, mrpl-1, upb-1, R07E3.1, ifc-1, rpl-32, gfm-1, mrps-14, Y32F6A.4, T02B11.4, K10C3.5, F45E12.5, ckc-1, tif-1A, math-26, F54A3.5, alh-1, Y70G10A.3, pqn-48, pho-4, K12B6.8, ppm-2, eif-3.G, Y37E11B.5, C37C3.2
